Organism: Dictyostelium discoideum
Source: Gene Ontology annotations
Aspect: biological process
Evidence codes: IBA biological aspect of ancestor; IEA electronic annotation; ISS sequence or structural similarity

Genes annotated directly (2):
- DDB_G0287757 (hypothetical protein): involved in, ISS
- ragC (Ras-related GTP-binding protein): involved in, IEA

Genes annotated directly: involved in, IBA (10):
DDB_G0304683, ifkA, DDB_G0271288, DDB_G0277257, DDB_G0292056, DDB_G0283065, ifkC, DDB_G0279487, ifkB, DDB_G0280947

Further genes annotated to more specific terms (1):
DDB_G0279427

GO term: cellular response to amino acid starvation
Any process that results in a change in state or activity of a cell (in terms of movement, secretion, enzyme production, gene expression, etc.) as a result of deprivation of amino acids.
Identifier: GO:0034198
Parent terms: is a cellular response to starvation; is a response to amino acid starvation
Child terms with annotated genes: cellular response to leucine starvation (1)
